Organism: Sus scrofa
Source: Gene Ontology annotations
Aspect: biological process
Evidence codes: IEA electronic annotation

Genes annotated directly (1):
- CAV3 (caveolin 3): involved in, IEA

GO term: negative regulation of membrane depolarization during cardiac muscle cell action potential
Any process that stops, prevents or reduces the frequency, rate or extent of membrane depolarization during a cardiac muscle cell action potential.
Identifier: GO:1900826
Synonyms: down regulation of membrane depolarization during cardiac muscle cell action potential; down-regulation of membrane depolarization during of cardiac muscle cell action potential; downregulation of membrane depolarization during cardiac muscle cell action potential
Parent terms: is a regulation of membrane depolarization during cardiac muscle cell action potential; is a negative regulation of membrane depolarization
Regulates: negatively regulates membrane depolarization during cardiac muscle cell action potential
